RPS6KA3 (ribosomal protein S6 kinase A3)
Homo sapiens, KEA3, GTEx.coexp library

Content: genes co-expressed with the kinase across GTEx samples

Co-expressed genes (300):
ABCB10, ABCB7, ABHD13, ABRAXAS2, ACTA1, ADSL, ADSS1, AGL, AIMP2, AKIRIN2, ALKBH1, AMPD1, ANKRD23, ANKRD39, APOBEC2, ARAF, ART1, ASB10, ASB12, ASB14, ASB16, ASB2, ASB5, ASB8, ATF1,
ATG4A, ATP1B4, ATP2A1, B3GNT5, B4GALT5, BRF2, BTBD1, C10orf71, C2orf68, CAB39, CACNA1S, CACNG1, CACNG6, CAND2, CASQ1, CAV3, CAVIN4, CCDC43, CDKAL1, CDV3, CHAF1B, CHCHD3, CHMP6, CHRNA10, CHRNB1,
CHUK, CKM, CLCN1, CLIC5, CLIP1, CMYA5, CNBP, COQ2, COQ8A, CRNKL1, CTDNEP1, CUL4A, CUL5, CUTC, CYREN, DCAF6, DDIT4L, DDX59, DERL1, DHRS7, DNASE1L1, DPP9, DUSP13B, DUSP29, E2F6,
ECPAS, EEPD1, EGLN1, ENO3, EXOC6, EXOC8, EYA4, FASTKD5, FBXO48, FEM1A, FHL3, FLII, GNL3L, GNPAT, GYG1, HAT1, HCCS, HEXIM2, HJV, HOMER3-AS1, HUS1, HYAL4, IDI2, IGF2R, IL6R,
INTS12, IRAK2, ITIH6, JPH1, JSRP1, KANSL2, KBTBD2, KBTBD4, KCMF1, KCNA7, KCNJ11, KCNJ2-AS1, KLHL33, KLHL34, KLHL40, KLHL41, KLHL8, KPNA1, KPNA3, KPNA4, LACTB, LBX1, LIMS1, LINC01996, LINC02035,
LINC02308, LINGO4, LMOD3, LONRF3, LRRC2, LRRC30, LSMEM1, LYSMD3, MACROD1, MAFA, MAP2K6, MAPK12, MAVS, MCU, MED14, MEMO1, MIR1-1HG, MLX, MLXIP, MMADHC, MRLN, MRPL14, MSS51, MTRR, MYBPC1,
MYBPC2, MYL1, MYL11, MYLK2, MYO18A, MYO18B, MYOD1, MYOT, MYOZ1, MYPN, NAA50, NARS2, NEB, NEDD4, NEU3, NFATC3, NMNAT1, NRAP, NRIP1, NT5C1A, NT5C3A, NUDT19, OBSCN, OPTN, OSBPL11,
PATL1, PCBD2, PCBP1, PDE4D, PGM1, PGPEP1L, PHKA1, PHKB, PHKG1, PHTF2, PITX3, PLAA, PLCD4, PLGRKT, POPDC3, PPP1R27, PPP1R3A, PPP3CB-AS1, PPP6C, PPTC7, PRECSIT, PREP, PRKAG3, PRKAR2A, PRKCQ,
PROB1, PRPF18, PSMD7, PUDP, PYGM, QRSL1, RAB12, RAD23A, RAF1, RAPGEF1, RAPSN, RASA4, RASA4B, RC3H1, RCSD1, RGS9BP, RNF123, RPAP3, RPL3L, RPP14, RPP25L, RPUSD4, RRP15, RTN2, RYR1,
SCN4A, SH2B2, SH3BGR, SH3GLB1, SIX1, SIX4, SLC29A2, SLN, SMNDC1, SMTNL1, SMTNL2, SNORA31B, SNORD116-12, SOS2, SPPL2A, SSH2, STAC3, STBD1, STRIT1, SYNC, SYPL2, TADA2B, TAF12-DT, TANK, TBX15,
TCEA3, TEAD4, TMED5, TMEM11, TMEM140, TMEM233, TMEM38A, TMLHE, TMOD4, TNNC2, TNNI1, TNNI2, TNNT1, TNNT3, TPM3, TRDN, TRIM52-AS1, TRIM54, TRIM72, TRMT2B, TTC33, TTN, TWF2, TXLNB, TYW2,
UBE2D1, UBE2D3, UBE2G1, UBR2, UBR3, UCP3, USF3, USO1, USP13, USP24, USP38, USP39, UTP11, VCPIP1, VGLL2, VPS26C, VWA8, WHAMM, WIPI1, WWP1, YIPF7, YTHDF3, ZCCHC10, ZNF41, ZYG11B
